microRNA set: Ppia
Species: Rattus norvegicus
Database: miEAA, miRTarBase mature

microRNAs (2):
rno-miR-378a-3p rno-miR-378a-5p
